Organism: Homo sapiens
Source: Harmonizome dataset TargetScan Predicted Conserved microRNA Targets
Set type: microRNA
Association: target gene-microRNA associations predicted using conserved miRNA seed sequences
Measurement: association by computational motif search

Genes (128):
POU3F2, MYOM1, ESRP2, PRRC2C, C5orf24, COPS7A, CCDC140, OTX1, DNAJA2, USP1, CACUL1, RNF115, IGFBP7, ZNF512B, ANXA6, MAPK6, APBA1, NPR3, RPS10-NUDT3, AHDC1, NUDT3, DTHD1, FRAT1, CYTH3, NR1D2,
PPP1R14C, TMEM95, PHACTR2, CUL2, TXLNG, APLN, NKX3-2, KCTD9, STAG3L4, RNF149, STAT3, NXPE3, ERG28, KLHL24, SNAPC1, KAT7, ZBTB4, KCNJ6, GABRA4, BAZ2B, ST6GAL2, ZDHHC8, E2F5, MAGI3, CCN3,
LRRTM3, TNFRSF11B, HIF1AN, MFAP3L, MAFK, HOXB7, TACC1, GGA3, CFAP91, TRIM71, PGRMC1, ATPAF1, LRPPRC, ZHX2, ZDHHC21, SPRED1, RCC2, SMAD5, RAB40B, VEGFA, LNPEP, SRSF1, SINHCAF, GRIA4, EIF2S3,
NEGR1, CSMD2, SOWAHA, CREBRF, BACH2, CLINT1, BUB3, NME6, CNR1, SPTBN1, OLA1, CHL1, LINC01600, PRTG, IGF2BP1, PTBP2, ZFAND5, RBMS3, XRN1, RBMS1, SAMD4A, PBX2, CASK, PIP4K2A, DCUN1D5,
UTP14C, SNX18, KPNA4, GPR26, DCC, GABRB2, ACVR1C, MXD1, MAF, IGF1, RIMKLA, PTCHD1, RORA, CDK19, PHF14, IGF1R, STRN, NOL4L, STXBP5L, NFIA, SLITRK4, PPM1E, FMNL3, TRMT9B, RPS6KA3,
LRRC20, LRATD1, GFRA1

Gene set: hsa-miR-3935
Link: http://www.targetscan.org/cgi-bin/targetscan/vert_70/targetscan.cgi?mirg=hsa-miR-3935
